Kinase: MAP2K4 (mitogen-activated protein kinase kinase 4)
Organism: Homo sapiens
Source: KEA3, PhosD.All library
Content: substrates predicted by PhosD

Predicted substrates (238):
ABL1, ABL2, ACVR1, ACVR1B, AKT1, AR, ARHGAP9, ASAP1, ASAP2, ATM, BAZ1B, BCAR1, BIRC2, BIRC3, BIRC7, BLM, BMI1, BMPR2, BRCA1, CAMKK2, CBL, CBLC, CBLL1, CD2AP, CDK1,
CDK2, CDK5, CHD3, CHD9, CHEK1, CHEK2, CHFR, CHUK, COP1, CRK, CRKL, CSNK1A1, CSNK2A1, CSNK2A2, CTTN, DAPK1, DDX24, DDX3X, DDX5, DHX33, DHX9, DLG1, DLG2, DLG3, DLG4,
DTX3L, DYRK1B, DZIP3, EEF2K, EGFR, ESR1, ESR2, FER, FUS, GATA2, GRB2, GSK3B, HIPK1, HIPK2, HIPK3, HNF4A, IKBKB, IKBKE, IRAK1, KMT2C, LIMK1, LNX2, LRRK2, LRSAM1, MAP2K1,
MAP2K3, MAP2K4, MAP2K6, MAP2K7, MAP3K1, MAP3K10, MAP3K11, MAP3K14, MAP3K2, MAP3K20, MAP3K3, MAP3K4, MAP3K5, MAP3K7, MAP3K8, MAP4K2, MAPK1, MAPK10, MAPK11, MAPK12, MAPK14, MAPK15, MAPK3, MAPK7, MAPK8,
MAPK8IP1, MAPK8IP2, MAPK9, MAPKAPK2, MAPKAPK3, MAPKAPK5, MDM4, MET, MGRN1, MKNK1, MKNK2, MKRN3, MLKL, MNAT1, MTOR, MUL1, MYLK, NEB, NEK2, NR0B2, NR1D2, NR1H2, NR1H3, NR1H4, NR1I2,
NR1I3, NR2E3, NR2F1, NR2F6, NR3C1, NR3C2, NR4A1, NR4A2, NR5A2, NSD1, NSD3, NUP153, PAK1, PAK2, PAK6, PCGF2, PDPK1, PEX10, PIK3R1, PKMYT1, PKN1, PLK1, PML, PPARA, PPARD,
PPARG, PRKAA1, PRKAA2, PRKD1, PRKD2, PRKDC, PRMT2, PRP4K, PTK2, RAD18, RAD54B, RAD54L2, RAF1, RANBP2, RARA, RARB, RARG, RBBP6, RCHY1, RET, RIPK1, RIPK2, RIPK3, RNF10, RNF111,
RNF115, RNF128, RNF144B, RNF185, RNF8, RPS6KA3, RPS6KA4, RPS6KA5, RPS6KA6, RPS6KB1, RWDD3, RXRA, SH3PXD2A, SHANK2, SMARCA4, SMARCD3, SMG1, SPTAN1, SRC, SRPK1, SRPK2, SRPK3, STK39, SYK, TAB2,
TGFBR1, THRA, THRB, TICAM1, TJP1, TNK2, TOPORS, TRAF2, TRAF3, TRAF4, TRAF6, TRIB1, TRIM23, TRIM24, TRIM27, TRIM28, TRIM32, TRIM33, TRIM41, TRIM46, TRIM54, TRIM55, TRIM63, TRIM72, TRIP10,
TRPS1, TTN, UBE2D1, UBE2D2, UBE2D3, UBE2I, UBE2K, UHRF2, VDR, VRK2, XIAP, ZMYND11, ZRANB2
